Gene list: Vaginal fistula (HP:0004320)
Species: Homo sapiens
Database: Enrichr library Human Phenotype Ontology
Set type: genes associated with a phenotype
Resource: http://www.human-phenotype-ontology.org/

Genes (10):
UBR1, IL10RB, MKKS, SALL1, SALL4, FREM1, MNX1, KIF7, RECQL4, POR
